Compound: TPTZ
Species: Homo sapiens
Database: Probes & Drugs

Targets (5):
- FBXO3 (F-box protein 3): biochemical pActivity 4.8
- FFP: biochemical pActivity 4.0
- KDM4E (lysine demethylase 4E): biochemical pActivity 4.4
- MEX-5: biochemical pActivity 4.26
- POS-1: biochemical pActivity 4.51
